# positive regulation of ascospore formation

Organism: Aspergillus nidulans FGSC A4
Source: Gene Ontology annotations
Aspect: biological process
Evidence codes: IMP mutant phenotype

Any process that activates, maintains or increases the frequency, rate or extent of ascospore formation, a process in which a sexual spore, named ascospore, from Ascomycete fungi was produced inside an ascus.

Genes annotated directly (3):
- ANIA_01661 (protein ricA): acts upstream of or within, IMP PMID:23002107
- laeA (protein laeA): acts upstream of or within, IMP PMID:20935144; IMP PMID:21152013
- mpkB (mitogen-activated serine/threonine-protein kinase mpkB): acts upstream of or within, IMP PMID:21717328

Identifier: GO:0075296
Parent terms: is a positive regulation of cell development; is a regulation of ascospore formation; is a positive regulation of sexual sporulation resulting in formation of a cellular spore; is a positive regulation of cell cycle process
Regulates: positively regulates ascospore formation
